RBPJ
Homo sapiens, Harmonizome dataset Pathway Commons Protein-Protein Interactions

recombination signal binding protein for immunoglobulin kappa J region. The protein encoded by this gene is a transcriptional regulator important in the Notch signaling pathway. The encoded protein acts as a repressor when not bound to Notch proteins and an activator when bound to Notch proteins. It is thought to function by recruiting chromatin remodeling complexes containing histone deacetylase or histone acetylase proteins to Notch signaling pathway genes. Several transcript variants encoding different isoforms have been found for this gene, and several pseudogenes of this gene exist on chromosome 9. [provided by RefSeq, Oct 2013] (NCBI Entrez Gene Database, 3516)

Link: http://www.ncbi.nlm.nih.gov/gene/3516
Set type: interacting protein
Association: protein-protein associations from low-throughput or high-throughput protein-protein interaction data
Measurement: association by data aggregation

Genes (128):
NABP2 FHL1 AKAP8 CTPS1 ERBIN CAMK2D ATXN1 HMGB1 EEF1G ACTC1 TCF12 SSR1 NONO NDUFAF3 LGALS1 CHCHD3 FHL2 NDUFS2 MAX SMC4 FN1 UBB DNAJB11 ATXN1L PSMD2
ELAVL1 ACTG1 RPL13 KAT2B GADD45A LMNA DDX17 TF DLL3 TP53 SERPINH1 EP400 YBX1 BCL6B RFC4 TXN KDM1A NOTCH4 DLK1 HDAC1 DLL1 CAMK4 IGF2BP3 RPS27L ERC1
KDM5A NUP93 ETV3 DNAJB12 RARS1 MED27 RCN1 SIN3A CYC1 UBA52 KAT5 ADIPOR1 NCOR2 SND1 SDF2L1 SPEN RUNX1T1 NOTCH2 ANXA2 NOTCH1 TUBA4A CBFB ADNP TFAM F2R
HDAC3 APP RBMS2 TRIM21 HSPB1 PHLDB2 CAVIN3 CALM1 GANAB JAG1 NOTCH3 ECSIT FOXP1 P3H1 MRPL53 RUNX1 GSK3B CAVIN1 KAT2A RNF130 PHF8 MAML1 CKAP4 NCOR1 AFAP1
DLL4 QPCTL RUNX3 OPA1 HSPA1B MYC PDLIM7 SMTN SNW1 CIRSR TSN CDYL MECP2 TKT JAG2 MZT2B FLNA CTNND1 SUFU PRPF6 FOSL1 SMARCA4 ATP5MF SRP9 RIF1
RPS6KA6 SSBP1 SH3BP4
